APOL1 (Homo sapiens): relations recorded in curated interaction databases

APOL1 interacts with ACP3 (HPRD) [PMID 15174051]; APOA1 (BioGRID/HPRD) [PMID 9325276, 15174051]; BAZ1B (HPRD) [PMID 15174051]; C3 (HPRD) [PMID 15174051]; CDC23 (IntAct/BioGRID) [PMID 25416956]; CTR9 (HPRD) [PMID 15174051]; FAM20C (IntAct) [PMID 22582013]; FN1 (HPRD) [PMID 15174051]; IGHG1 (HPRD) [PMID 15174051]; IGHM (IntAct/HPRD) [PMID 15174051]; IGKC (HPRD) [PMID 15174051]; KLK10 (BioGRID) [PMID 33961781]; KRT1 (HPRD) [PMID 15174051]; KRT9 (HPRD) [PMID 15174051]; OR5H6 (HPRD) [PMID 15174051]; PAPPA (HPRD) [PMID 15174051]; RUNX1 (HPRD) [PMID 15174051]; TIAM1 (HPRD) [PMID 15174051].
APOL1 is in a complex with APOA1 (CORUM) [PMID 26586272]; C3 (CORUM) [PMID 26586272]; FN1 (CORUM) [PMID 26586272]; HPR (CORUM) [PMID 26586272]; IGHM (CORUM) [PMID 26586272].